Organism: Drosophila melanogaster
Source: Alliance of Genome Resources disease annotations
Evidence codes: IEA electronic annotation

Associated genes (1):
- MetRS (Methionyl-tRNA synthetase): implicated via orthology, IEA based on MARS1 (Hsa)

Disease: nonphotosensitive trichothiodystrophy 9
A nonphotosensitive trichothiodystrophy that is characterized by brittle hair and nails and scaly skin, accompanied by failure to thrive, microcephaly, and neuromotor developmental delay that has material basis in homozygous mutation in the MARS1 gene on chromosome 12q13.
Identifier: DOID:0061024
Synonyms: TTD9
Parent terms: is a autosomal recessive disease; is a nonphotosensitive trichothiodystrophy
